Organism: Rattus norvegicus
Source: Gene Ontology annotations
Aspect: biological process
Evidence codes: ISO sequence orthology; ISS sequence or structural similarity

Genes annotated directly (1):
- Zp3 (zona pellucida glycoprotein 3): involved in, ISS; ISO

GO term: positive regulation of type IV hypersensitivity
Any process that activates or increases the frequency, rate or extent of type IV hypersensitivity, a type of inflammatory response.
Identifier: GO:0001809
Synonyms: up regulation of type IV hypersensitivity; up-regulation of type IV hypersensitivity; upregulation of type IV hypersensitivity
Parent terms: is a regulation of type IV hypersensitivity; is a positive regulation of T cell mediated immunity; is a positive regulation of hypersensitivity
Regulates: positively regulates type IV hypersensitivity
